Charcot-Marie-Tooth disease type 4C ORPHA:99949
Homo sapiens, Enrichr library Orphanet Augmented 2021

Set type: genes associated with a disease
Resource: http://www.orphadata.org/

Genes (101):
KRT15, RILPL1, IL1RAPL1, OSBPL10, ROCK2, OSBP2, ADGRF1, TM4SF1, RAET1E, SRGAP1, CCDC9B, EHD2, RAB27B, PSG6, KRT80, CPA4, ZNF365, NPAS2, UGGT2, PSG9, PSG1, ITPRID2, NAV3, ASAP2, PSG7,
FGF1, PSG11, FER, NEDD4, SH3TC2, INPP4B, AHNAK2, RBMS2, SHC4, C10orf90, MYEOV, PTPN14, NOX5, ARHGEF28, CTDSPL, RIN2, ZBTB38, CRPPA, SAMD4A, GPRC5A, PRRG1, ARHGEF12, ANXA8L1, OSMR, TGFB2,
MPP4, ARHGAP29, PSORS1C1, PSG5, PLXNB3, TMC7, STK3, MYH16, CAV2, MYOF, ITGA3, DGKG, DLG1, MYO10, MICAL2, PPFIBP1, MSRB3, PSG8, PLCD3, EVI5, NALCN, LY6K, MBNL2, MOK, KLK6,
DOCK5, DCBLD2, BLID, ANKRD30B, ITGA2, SYNJ2, TINAGL1, FBXL2, FRMD5, KIF13A, PTK2, SYTL4, PEAR1, ASPH, SCHIP1, FHL2, ARHGAP21, PDE1C, PSG3, TMEM40, AXL, MFAP3L, ABLIM3, KIFC3, PSG4,
OPHN1
